Organism: Caenorhabditis elegans
Source: TF2DNA, genes with a predicted binding site upstream (part 1 of 3)

Predicted targets (7840):
21ur-10109, 21ur-11429, 21ur-11728, 21ur-12337, 21ur-12508, 21ur-13277, 21ur-14670, 21ur-14777, 21ur-14916, 21ur-14945, 21ur-15405, 21ur-15639, 21ur-181, 2L52.1, 6R55.2, aagr-1, aagr-2, aakg-2, aakg-3, aap-1, aars-1, aars-2, aat-2, aat-3, aat-4,
aat-5, aat-7, aatf-1, abcf-1, abcf-2, abcf-3, abcx-1, abf-1, abf-2, abhd-14, abhd-3.2, abhd-5.2, abl-1, abt-1, abt-2, abtm-1, abts-3, abts-4, abu-1, abu-14, abu-15, abu-2, abu-3, abu-4, abu-9,
acaa-2, acbp-1, acbp-3, acbp-4, acbp-7, acbp-8, acc-1, acc-4, acd-2, acd-3, acd-4, acdh-1, acdh-3, acdh-7, acdh-8, ace-2, acer-1, acl-11, acl-12, acl-4, acl-7, acl-9, acly-1, acn-1, aco-1,
aco-2, acox-1.1, acox-1.2, acox-1.3, acox-1.4, acox-1.5, acox-1.6, acp-6, acp-7, acr-11, acr-14, acr-16, acr-17, acr-18, acr-19, acr-24, acr-3, acr-5, acr-8, acs-10, acs-11, acs-12, acs-13, acs-14, acs-15,
acs-20, acs-21, acs-25, acs-4, acs-5, acs-6, acs-7, act-1, act-2, act-3, acy-2, acy-4, ada-2, adal-1, add-2, adh-1, adk-1, ads-1, adsl-1, adss-1, adt-1, aex-1, aex-2, aex-4, aex-5,
aex-6, aexr-3, aff-1, agef-1, agl-1, agmo-1, agr-1, agt-2, agxt-1, AH10.2, AH6.17, AH9.1, aha-1, ahcy-1, ahr-1, aipr-1, air-2, ajm-1, aldo-1, alfa-1, alg-1, alg-3, alg-4, algn-7, algn-8,
algn-9, alh-1, alh-10, alh-11, alh-12, alh-3, alh-7, allo-1, aly-1, ama-1, aman-1, ampd-1, amph-1, amt-1, amt-4, amx-3, anat-1, anmt-2, anp-1, ant-1.2, apb-1, apc-11, apc-17, apd-3, apg-1,
apl-1, app-1, aps-3, aptf-1, aptf-4, aqp-1, aqp-11, aqp-4, aqp-8, arg-1, argk-1, ari-1.1, ark-1, arl-1, arl-13, arl-5, arl-6, arp-11, arrd-11, arrd-16, arrd-18, arrd-20, arrd-24, arrd-27, arrd-4,
arrd-6, arrd-8, arrd-9, art-1, arv-1, arx-2, arx-6, asah-1, asah-2, asg-2, asm-1, asm-2, asm-3, asns-2, asp-13, asp-14, asp-15, asp-18, asp-19, asp-3, asp-4, asp-5, asp-6, asp-7, asp-9,
aspm-1, asps-1, atg-10, atg-3, ath-1, athp-2, athp-3, atln-1, atm-1, atp-4, atrn-1, attf-3, avr-15, axl-1, B0001.2, B0001.4, B0019.2, B0024.18, B0025.4, B0025.5, B0034.5, B0035.13, B0035.18, B0041.1, B0198.2,
B0205.10, B0205.4, B0207.10, B0207.11, B0207.6, B0218.7, B0222.11, B0228.6, B0228.7, B0228.8, B0238.15, B0244.10, B0244.15, B0244.4, B0244.5, B0244.6, B0244.7, B0244.9, B0250.7, B0252.1, B0252.5, B0261.5, B0261.6, B0272.3, B0273.1,
B0280.17, B0280.2, B0284.3, B0286.1, B0294.3, B0302.2, B0302.5, B0310.2, B0334.10, B0336.7, B0348.1, B0361.3, B0365.9, B0379.1, B0379.6, B0393.4, B0393.9, B0395.3, B0403.3, B0403.5, B0410.3, B0416.11, B0416.2, B0416.3, B0416.7,
B0432.10, B0432.11, B0432.8, B0432.9, B0454.8, B0457.2, B0457.4, B0462.5, B0478.3, B0495.7, B0495.9, B0507.2, B0507.3, B0507.4, B0507.5, B0507.6, B0507.8, B0511.11, B0511.12, B0511.6, B0513.4, B0524.6, B0546.4, B0554.2, B0554.4,
B0563.1, B0563.10, B0564.2, B0564.6, B0564.9, baf-1, bah-1, bar-1, bas-1, bath-10, bath-23, bath-24, bath-28, bath-29, bath-3, bath-39, bath-41, bath-42, bath-43, bath-45, bath-46, bath-47, bath-7, baz-2, bbs-2,
bbs-4, bbs-5, bbs-8, bbs-9, bcc-1, bcf-1, bckd-1A, bcl-11, bcmo-1, BE10.1, bec-1, best-1, best-14, best-15, best-16, best-17, best-18, best-2, best-21, best-22, best-5, best-6, best-9, bgal-1, bgal-2,
bgnt-1.3, bgnt-1.5, bgnt-1.6, bigr-1, bir-2, bkip-1, bli-3, bli-5, bli-6, blos-2, blos-7, bltp-3B, bmy-1, bnc-1, bpl-1, bra-2, brap-2, bre-2, bre-3, bre-4, bris-1, bro-1, btb-15, btb-16, btb-17,
btb-9, bud-13, bus-1, bus-12, bus-24, bus-6, C01A2.6, C01A2.9, C01B10.11, C01B10.3, C01B10.7, C01B10.9, C01B7.3, C01B7.5, C01B7.7, C01B9.1, C01C4.3, C01F1.5, C01G10.15, C01G10.17, C01G10.18, C01G10.6, C01G12.7, C01G5.3, C01G5.4,
C01G6.2, C01G8.1, C01H6.3, C01H6.4, C02B10.4, C02B10.6, C02B8.12, C02B8.6, C02D5.4, C02E7.10, C02E7.6, C02E7.7, C02F12.5, C02F5.10, C02F5.13, C02F5.5, C03A3.2, C03A7.13, C03B1.10, C03B1.13, C03B1.9, C03B8.2, C03C10.2, C03C10.5, C03C10.7,
C03C10.9, C03C11.1, C03D6.1, C03F11.2, C03G6.17, C03G6.6, C04A11.1, C04A11.5, C04B4.5, C04C3.6, C04C3.9, C04E12.4, C04E6.5, C04E6.8, C04F12.12, C04F12.16, C04F12.6, C04G2.5, C04G6.11, C04G6.13, C04G6.2, C04G6.4, C04G6.6, C04H5.7, C05A9.2,
C05B5.1, C05B5.16, C05B5.17, C05B5.2, C05B5.5, C05C10.3, C05C10.5, C05C10.8, C05C12.1, C05C12.5, C05C8.1, C05C8.5, C05C8.7, C05C9.3, C05D11.1, C05D11.13, C05D11.5, C05D12.1, C05D12.3, C05D2.8, C05E11.2, C05E11.7, C05E4.12, C05E4.7, C05G5.1,
C05G5.5, C06A5.12, C06A6.4, C06B3.1, C06B3.16, C06B3.6, C06B3.7, C06B8.11, C06B8.2, C06C3.3, C06C3.4, C06C6.7, C06E1.1, C06E2.1, C06E2.2, C06E2.5, C06E2.9, C06E4.4, C06E4.6, C06E7.4, C06E8.5, C06G4.4, C06H2.7, C07A12.18, C07A4.2,
C07A9.12, C07A9.13, C07A9.9, C07B5.2, C07B5.8, C07D8.5, C07D8.6, C07E3.4, C08A9.3, C08B11.9, C08B6.10, C08B6.11, C08B6.14, C08B6.2, C08B6.6, C08D8.1, C08E3.13, C08E3.14, C08E8.1, C08E8.2, C08E8.4, C08E8.9, C08F11.12, C08F11.13, C08F11.2,
C08F11.7, C08F8.13, C08F8.15, C08F8.6, C08F8.9, C08G9.1, C08G9.2, C09B7.2, C09B8.3, C09D4.1, C09E7.10, C09E9.1, C09G1.4, C09G12.5, C09G9.1, C09G9.5, C09H10.9, C09H5.7, C10A4.10, C10A4.13, C10B5.3, C10C5.3, C10C5.4, C10C5.5, C10C6.13,
C10E2.1, C10F3.7, C10G11.1, C10H11.7, C11D2.3, C11D2.4, C11D2.7, C11E4.6, C11E4.7, C11E4.8, C11H1.5, C12D5.10, C12D8.13, C12D8.21, C12D8.9, C13A10.1, C13A2.10, C13A2.7, C13B4.1, C13B7.6, C13B9.2, C13C4.6, C13F10.5, C13F10.6, C13F10.7,
C13G5.2, C14A11.2, C14A11.5, C14A11.9, C14A4.13, C14A4.6, C14A6.12, C14A6.3, C14B4.2, C14B9.3, C14C11.1, C14C11.2, C14C11.4, C14C11.7, C14C6.13, C14C6.2, C14C6.3, C14C6.5, C14C6.7, C14E2.1, C14E2.5, C14E2.6, C14F11.7, C14H10.2, C15B12.2,
C15C6.1, C15C7.6, C15C8.6, C15C8.7, C15C8.8, C15H11.1, C15H11.10, C15H11.11, C15H7.4, C15H9.3, C15H9.4, C15H9.9, C16A11.3, C16A11.4, C16A11.5, C16A11.7, C16B8.2, C16B8.3, C16B8.4, C16C10.4, C16C10.8, C16C2.4, C16C4.1, C16C8.16, C16C8.17,
C16C8.19, C16C8.22, C16C8.5, C16D2.1, C16D2.3, C16D6.1, C16D9.4, C16D9.5, C16E9.1, C16E9.2, C17B7.10, C17B7.14, C17B7.3, C17B7.5, C17B7.9, C17C3.1, C17C3.11, C17C3.9, C17D12.3, C17E4.1, C17E4.10, C17E4.20, C17E7.13, C17E7.4, C17E7.9,
C17F4.12, C17F4.3, C17F4.7, C17F4.8, C17G10.7, C17H1.2, C17H11.5, C17H12.2, C17H12.5, C17H12.8, C18A11.1, C18A11.3, C18A11.4, C18A3.7, C18B12.4, C18D11.7, C18D11.9, C18D4.8, C18E3.3, C18E9.5, C18E9.8, C18E9.9, C18F10.9, C18G1.1, C18H7.1,
C18H7.12, C18H7.13, C18H7.14, C18H9.1, C18H9.5, C18H9.6, C23G10.10, C23G10.2, C23H3.2, C23H4.8, C23H5.15, C23H5.8, C24A11.5, C24A11.6, C24A3.4, C24A8.5, C24F3.2, C24H10.2, C24H10.4, C24H12.2, C24H12.6, C24H12.7, C25A1.1, C25A11.1, C25A8.1,
C25A8.5, C25E10.12, C25E10.4, C25F9.10, C25F9.14, C25F9.15, C25F9.4, C25F9.5, C25F9.6, C25G4.3, C25H3.1, C25H3.14, C25H3.15, C25H3.16, C25H3.17, C26B9.1, C26B9.2, C26B9.5, C26B9.6, C26B9.7, C26C6.9, C26D10.3, C26D10.4, C26D10.7, C27A2.12,
C27A2.7, C27A2.8, C27A7.3, C27A7.5, C27A7.8, C27B7.2, C27B7.6, C27C7.7, C27D6.1, C27D6.3, C27D8.1, C27D8.2, C27D8.4, C27F2.4, C27F2.6, C27F2.9, C27H6.8, C28A5.1, C28C12.1, C28C12.11, C28C12.12, C28D4.4, C28D4.5, C28D4.8, C28F5.1,
C28G1.10, C28G1.2, C28G1.6, C28H8.3, C28H8.7, C28H8.8, C29A12.6, C29E4.14, C29E4.15, C29F3.7, C29F4.3, C29F5.8, C29F7.10, C29F7.3, C29F9.2, C29G2.1, C29G2.2, C29G2.6, C29H12.6, C30B5.6, C30E1.4, C30E1.7, C30E1.8, C30F12.2, C30F12.4,
C30F12.5, C30F8.3, C30G12.2, C30G4.2, C30G4.7, C30G7.4, C30G7.5, C31A11.13, C31B8.12, C31C9.7, C31E10.1, C31E10.4, C31E10.5, C31E10.6, C31G12.1, C31H1.2, C31H2.3, C31H2.4, C31H5.4, C31H5.7, C32B5.15, C32D5.10, C32D5.12, C32D5.14, C32D5.7,
C32D5.8, C32E12.4, C32E8.9, C32F10.4, C32F10.8, C32H11.11, C33A11.2, C33A12.3, C33A12.4, C33B4.2, C33D3.4, C33D9.10, C33D9.13, C33D9.3, C33E10.1, C33E10.5, C33E10.6, C33E10.8, C33F10.1, C33F10.11, C33F10.8, C33G3.4, C33G8.13, C33G8.2, C33H5.1,
C33H5.13, C33H5.16, C34B2.11, C34B2.3, C34B2.4, C34B7.1, C34C12.6, C34C12.7, C34C12.8, C34C12.9, C34C6.9, C34D1.4, C34D4.10, C34D4.3, C34E10.9, C34E11.7, C34F11.8, C34F6.1, C34F6.11, C34F6.5, C34G6.3, C35A11.2, C35B1.5, C35B1.8, C35B8.3,
C35C5.10, C35D10.1, C35D10.6, C35D10.7, C35E7.10, C35E7.3, C35E7.4, C35E7.5, C35E7.7, C36A4.4, C36B1.13, C36B1.14, C36B1.6, C36B7.1, C36B7.2, C36B7.4, C36B7.6, C36B7.8, C36C5.15, C36C9.4, C36E6.2, C36E6.8, C36E8.6, C36H8.1, C37A5.3,
C37A5.5, C37A5.6, C37C3.1, C37C3.10, C37C3.11, C37H5.5, C38C3.6, C38C6.3, C38C6.5, C38D4.7, C38H2.2, C38H2.3, C39B10.1, C39B5.10, C39B5.14, C39D10.1, C39D10.11, C39D10.7, C39D10.8, C39D10.9, C39E9.12, C39H7.4, C40A11.3, C40A11.7, C40H1.2,
C40H1.8, C40H1.9, C41D11.3, C41D11.9, C41G6.12, C41G6.13, C41G6.16, C41H7.2, C42C1.12, C42C1.6, C42D4.13, C42D8.1, C42D8.9, C43C3.4, C43D7.4, C43E11.12, C43E11.5, C43E11.9, C43F9.4, C44B12.6, C44B12.9, C44B7.5, C44C1.6, C44C10.10, C44C10.11,
C44E12.1, C44F1.1, C44H9.6, C44H9.7, C45B11.2, C45B2.2, C45B2.6, C45B2.8, C45E5.1, C45G3.4, C45G9.12, C45G9.4, C45G9.6, C45H4.14, C46A5.4, C46C11.4, C46C2.2, C46C2.5, C46C2.6, C46E10.1, C46E10.2, C46F11.4, C46F11.5, C46F11.6, C46F4.3,
C46G7.1, C46G7.2, C46H11.2, C46H3.3, C47B2.2, C47C12.2, C47D12.5, C47E12.11, C47E8.11, C47E8.4, C47F8.6, C48B4.13, C48B4.3, C48B4.8, C48B4.9, C48B6.10, C48B6.4, C48D1.1, C48D5.3, C48E7.1, C49A1.1, C49A1.10, C49A9.1, C49A9.2, C49A9.3,
C49A9.4, C49A9.5, C49C3.20, C49C3.21, C49C3.7, C49C8.2, C49D10.7, C49F5.3, C49F8.1, C49G7.6, C49G7.7, C50B6.7, C50B6.9, C50B8.5, C50C3.5, C50D2.10, C50D2.2, C50D2.6, C50E3.6, C50E3.7, C50E3.9, C50F2.1, C50F2.4, C50F4.1, C50F4.12,
C50F4.16, C50F4.8, C50F4.9, C50F7.5, C50H2.13, C50H2.4, C50H2.5, C50H2.7, C51E3.10, C52A10.3, C52A11.3, C52A11.5, C52B11.5, C52D10.3, C52E2.2, C52E2.3, C52E2.4, C52E2.5, C52E4.7, C52G5.3, C53A3.1, C53A3.3, C53A5.13, C53A5.17, C53A5.9,
C53B7.2, C53B7.3, C53C7.3, C53D5.5, C53D6.10, C53D6.7, C54A12.3, C54C6.7, C54C8.3, C54D1.7, C54D10.10, C54D10.4, C54D10.9, C54D2.6, C54E4.1, C54E4.4, C54E4.5, C54F6.17, C54H2.4, C55A1.1, C55A1.11, C55A1.15, C55A6.11, C55A6.12, C55A6.3,
C55A6.7, C55B7.11, C55B7.3, C55C3.1, C55C3.2, C55C3.4, C56A3.4, C56C10.11, C56E10.3, C56E6.2, C56G2.9, caap-1, cacn-1, cah-1, cah-5, cal-1, cal-4, cal-5, cal-8, calu-2, camt-1, capa-1, car-1, cars-1, casy-1,
cat-1, catp-1, catp-6, catp-8, cav-1, cav-2, cbl-1, cblc-1, cbn-1, cbp-3, CC8.2, ccb-2, ccch-2, ccch-3, ccdc-12, ccep-97, ccm-2, ccm-3, ccpp-1, cct-5, cdc-14, cdc-25.4, cdc-26, cdc-48.3, cdd-1,
cdd-2, cdf-2, cdh-4, cdh-8, cdk-5, cdka-1, cdkl-1, cdo-1, cdr-2, cdr-3, cdr-4, cdt-2, cebp-2, cec-3, ced-10, ced-12, ced-13, cee-1, ceh-10, ceh-100, ceh-13, ceh-17, ceh-18, ceh-19, ceh-2,
ceh-23, ceh-27, ceh-31, ceh-33, ceh-34, ceh-36, ceh-39, ceh-40, ceh-41, ceh-43, ceh-48, ceh-49, ceh-5, ceh-53, ceh-57, ceh-60, ceh-63, ceh-76, ceh-79, ceh-82, ceh-84, ceh-87, ceh-9, cepr-104.1, cert-1,
cest-1.1, cest-1.2, cest-19, cest-2.1, cest-2.2, cest-2.3, cest-24, cest-25, cest-30, cest-31, cest-34, cest-4, cest-5.1, cest-5.2, cest-6, cex-2, cey-2, cey-3, cfap-36, cfh-1, cft-1, cgh-1, cgp-1, cgr-1, chaf-1,
chc-1, chca-1, chch-3, chdh-1, che-1, che-13, che-3, chil-11, chil-13, chil-15, chil-16, chil-17, chil-19, chil-22, chil-23, chil-27, chil-4, chil-7, chil-9, chk-1, chl-1, chmp-7, cho-1, chp-1, chpf-1,
chpf-2, cht-1, cht-4, cht-5, chtb-1, chts-1, ciao-1, ciao-2B, cisd-1, cka-1, ckb-4, ckc-1, cky-1, cla-1, clc-1, clc-10, clc-12, clc-14, clc-15, clc-19, clc-21, clc-23, clc-25, clc-26, clc-28,
clc-30, clc-6, clc-8, clc-9, cld-1, cld-9, cle-1, clec-10, clec-100, clec-101, clec-103, clec-105, clec-107, clec-108, clec-109, clec-11, clec-113, clec-117, clec-118, clec-12, clec-121, clec-122, clec-127, clec-13, clec-130,
clec-143, clec-147, clec-148, clec-15, clec-151, clec-153, clec-157, clec-164, clec-165, clec-166, clec-167, clec-168, clec-169, clec-17, clec-170, clec-172, clec-174, clec-179, clec-18, clec-182, clec-187, clec-189, clec-19, clec-191, clec-195,
clec-197, clec-198, clec-2, clec-204, clec-205, clec-206, clec-209, clec-210, clec-215, clec-217, clec-22, clec-222, clec-224, clec-234, clec-238, clec-239, clec-24, clec-240, clec-241, clec-246, clec-248, clec-249, clec-25, clec-256, clec-258,
clec-259, clec-26, clec-260, clec-261, clec-264, clec-265, clec-27, clec-28, clec-29, clec-3, clec-31, clec-32, clec-33, clec-35, clec-36, clec-37, clec-39, clec-4, clec-40, clec-41, clec-42, clec-44, clec-45, clec-46, clec-47,
clec-49, clec-5, clec-50, clec-51, clec-52, clec-53, clec-54, clec-55, clec-57, clec-58, clec-59, clec-6, clec-60, clec-61, clec-62, clec-63, clec-67, clec-68, clec-69, clec-7, clec-70, clec-72, clec-73, clec-74, clec-75,
clec-76, clec-78, clec-85, clec-86, clec-91, clec-93, clec-96, clh-1, clh-2, clh-3, clh-5, clik-1, clik-3, clip-1, cln-3.1, clp-1, clp-2, clp-6, clp-9, clpf-1, clpr-1, clpr-2, clpr-3, clpr-4, clx-1,
cmt-1, cmtr-2, cnc-11, cnc-5, cnc-7, cnc-9, cng-1, cng-3, cni-1, cnnm-2, cnnm-3, cnp-3, cnt-1, cnx-1, coel-1, cof-2, cogc-3, cogc-5, coh-3, col-10, col-104, col-106, col-115, col-117, col-118,
col-119, col-121, col-122, col-126, col-127, col-129, col-130, col-135, col-139, col-140, col-142, col-143, col-144, col-145, col-148, col-149, col-151, col-152, col-154, col-155, col-156, col-158, col-160, col-161, col-166,
col-167, col-17, col-170, col-173, col-176, col-177, col-178, col-179, col-180, col-181, col-184, col-2, col-3, col-34, col-35, col-36, col-37, col-38, col-42, col-43, col-44, col-50, col-51, col-55, col-56,
col-58, col-64, col-69, col-73, col-80, col-81, col-84, col-91, col-92, col-93, col-96, col-97, com-1, comt-1, comt-2, comt-5, copa-1, copg-1, coq-1, coq-3, coq-4, coq-5, coq-8, cosa-1, cox-15,
cox-18, cox-5B, cpb-3, cpg-23, cpg-7, cpg-8, cpi-1, cpi-2, cpin-1, cpn-1, cpn-3, cpna-3, cpr-8, cpsf-2, cpsf-3, cpt-4, cpt-6, cpx-2, cpz-1, cpz-2, cra-1, crb-3, crh-1, crh-2, cri-1,
cri-2, crim-1, crld-1, crmb-1, crml-1, crn-2, crn-3, cror-1, crp-1, crt-1, crtc-1, csa-1, csc-1, csn-5, csp-1, csp-2, csq-1, csr-1, ctbp-1, ctf-4, ctg-2, cth-2, ctl-1, ctl-2, ctn-1,
ctns-1, cts-1, ctsa-1.2, ctsa-2, ctsa-3.1, ctsa-4.1, ctsa-4.2, cubn-1, cul-4, cul-6, cup-2, cup-5, cut-1, cut-3, cut-4, cut-5, cuti-1, cutl-10, cutl-15, cutl-19, cutl-29, cutl-6, cutl-7, cwf-19L2, cwn-2,
cwp-1, cwp-2, cwp-3, cyb-1, cyk-1, cyk-4, cyl-1, cylc-1, cyn-12, cyn-13, cyn-3, cyn-5, cyp-13A1, cyp-13A10, cyp-13A12, cyp-13A3, cyp-13A4, cyp-13A6, cyp-13A7, cyp-13A8, cyp-13B1, cyp-14A1, cyp-14A3, cyp-14A5, cyp-25A2,
cyp-25A3, cyp-25A4, cyp-25A5, cyp-25A6, cyp-29A2, cyp-29A3, cyp-33C3, cyp-33C4, cyp-33C9, cyp-33D1, cyp-33E1, cyp-33E3, cyp-34A10, cyp-34A5, cyp-34A6, cyp-35A1, cyp-35A2, cyp-35A3, cyp-35A5, cyp-35B2, cyp-35B3, cyp-35D1, cyp-36A1, cyp-37A1, cyp-37B1,
cyp-42A1, cyp-43A1, cysl-1, cysl-2, cyts-1, D1005.4, D1005.6, D1014.2, D1022.3, D1022.9, D1025.10, D1025.11, D1044.5, D1044.7, D1046.16, D1053.3, D1053.4, D1054.10, D1054.18, D1054.19, D1054.5, D1054.8, D1081.12, D1081.3, D1081.4,
D1086.12, D1086.3, D1086.5, D1086.6, D1086.8, D1086.9, D2005.7, D2021.4, D2023.1, D2024.5, D2030.11, D2030.12, D2030.3, D2030.7, D2045.5, D2062.4, D2092.4, D2096.10, D2096.12, D2096.13, daam-1, daao-1, dach-1, daf-16, daf-2,
daf-22, daf-3, daf-36, daf-38, daf-4, daf-41, daf-42, daf-6, daf-7, daf-8, dao-3, dao-4, dao-5, dars-2, dat-1, dbd-10, dbd-11, dbd-16, dbd-17, dbd-20, dbd-4, dbd-6, dbd-7, dbd-9, dcaf-13,
dcap-1, dct-10, dct-11, dct-12, dct-13, dct-14, dct-15, dct-18, dct-19, dct-5, dct-6, dct-7, dct-8, ddl-1, ddn-1, ddo-1, ddo-3, ddr-1, ddr-2, ddx-35, decr-1.1, decr-1.2, deg-1, degl-1, degl-2,
degt-1, del-1, del-10, del-3, del-5, del-6, delm-1, delm-2, dep-1, der-2, dgn-1, dgtr-1, DH11.5, dhc-1, dhgd-1, dhhc-1, dhhc-2, dhhc-4, dhhc-7, dhhc-9, dhp-1, dhp-2, dhs-1, dhs-11, dhs-13,
dhs-14, dhs-17, dhs-2, dhs-21, dhs-22, dhs-25, dhs-26, dhs-27, dhs-28, dhs-3, dhs-30, dhs-4, dhs-5, dhs-6, dhsl-4, dib-1, die-1, dif-1, dim-1, din-1, dip-2, disl-2, div-1, dkc-1, dkf-2,
dlat-1, dlc-1, dlc-3, dlc-4, dlc-6, dlg-1, dlk-1, dlst-1, dmd-10, dmd-6, dmd-8, dmsr-12, dmsr-16, dmsr-2, dmsr-8, dnbp-1, dnj-18, dnj-23, dnj-25, dnj-26, dnj-30, dnj-5, dnj-8, dnpp-1, dod-17,
dod-19, dod-20, dod-21, dod-22, dod-24, dod-3, dolk-1, dop-5, dos-1, dos-2, dpf-2, dpf-3, dpf-6, dpsm-1, dpy-1, dpy-14, dpy-17, dpy-20, dpy-22, dpy-23, dpy-27, dpy-3, dpy-5, dpy-6, dpy-7,
dpy-9, dpyd-1, drag-1, drd-10, drd-50, drh-1, dro-1, droe-4, dsc-1, dsc-4, dscc-1, dsh-1, dsh-2, dsl-5, dur-1, dut-1, dvc-1, dve-1, dxbp-1, dyc-1, dyf-1, dyf-17, dyf-18, dyf-6, dyf-7,
dyla-1, dylt-3, dyn-1, dyrb-1, E01A2.8, E01G4.3, E01G6.2, E02A10.3, E02C12.11, E02C12.12, E02C12.8, E02D9.1, E02H1.1, E02H4.4, E02H4.8, E02H9.2, E02H9.6, E02H9.7, E03G2.1, E03H12.7, E03H4.2, E03H4.3, E03H4.4, E04F6.6, E04F6.8,
eak-7, eakr-1, ears-2, eat-20, eat-4, eat-5, eat-6, ebax-1, ech-1.1, ech-1.2, ech-2, ech-5, ech-6, ech-8, ech-9, eco-1, ecps-1, ect-2, edc-3, edg-1, EEED8.14, EEED8.18, EEED8.2, eef-1A.1, eef-1G,
efhd-1, efl-1, efn-2, efn-3, EGAP1.1, EGAP2.2, EGAP5.1, egg-2, egl-13, egl-18, egl-27, egl-3, egl-36, egl-44, egl-45, egl-46, egl-47, egl-8, egl-9, ego-2, egrh-2, egrh-3, eif-1, eif-1.A, eif-2Bdelta,
eif-2Bgamma, eif-3.E, eif-3.F, eif-3.I, ekl-7, elf-1, elo-2, elo-4, elo-5, elo-7, elo-8, elo-9, elp-1, elpc-1, elpc-4, elt-2, elt-4, emb-1, emb-9, emc-2, emc-5, emre-1, endu-1, endu-2, enpl-1,
enpp-1, ent-3, ent-5, ent-6, ent-7, eol-1, eor-2, epg-5, epg-8, epg-9, epic-1, epn-1, eppl-1, eps-8, eral-1, ercc-1, erd-2.1, erd-2.2, ergi-3, eri-12, eri-7, erm-1, ero-1, erp-44.1, erp-44.3,
esyt-2, etfb-1, etfm-1, ets-4, ets-7, ets-8, eva-1, evl-20, exc-1, exc-12, exc-13, exc-5, exc-6, exc-7, exo-1, exos-2, exos-8, exos-9, eya-1, E_BE45912.2, F01D5.1, F01D5.2, F01D5.3, F01D5.5, F01F1.11,
F01F1.14, F01F1.15, F01F1.2, F01F1.3, F01G10.10, F01G12.6, F01G4.6, F02A9.1, F02C12.3, F02C9.2, F02D10.2, F02E11.3, F02E11.4, F02E11.7, F02E9.1, F02E9.10, F02E9.3, F02E9.7, F02H6.2, F02H6.71, F07B7.13, F07C3.16, F07C3.3, F07C3.9, F07D3.3,
F07E5.7, F07E5.9, F07F6.7, F07G11.1, F07G11.2, F07G11.7, F07G6.8, F08A8.8, F08B12.4, F08B4.3, F08C6.5, F08D12.4, F08F1.3, F08F1.4, F08F3.4, F08F3.6, F08F8.10, F08F8.6, F08F8.7, F08G12.1, F08G12.11, F08G12.3, F08G2.5, F08G5.3, F09A5.2,
F09B12.7, F09C12.2, F09C6.10, F09C6.12, F09E10.1, F09E5.11, F09E5.12, F09E5.3, F09F7.5, F09F7.6, F09F9.5, F09G8.5, F10A3.4, F10C1.3, F10C1.9, F10D11.6, F10D2.12, F10D2.8, F10D7.3, F10E7.11, F10E7.6, F10E7.9, F10E9.11, F10E9.2, F10E9.4,
F10E9.7, F10G2.7, F10G7.5, F11A10.6, F11A5.16, F11C1.9, F11D11.21, F11D11.4, F11E6.11, F11E6.6, F11E6.9, F11G11.5, F12A10.1, F12A10.6, F12A10.8, F12E12.1, F12E12.12, F12E12.3, F12F6.17, F12F6.2, F13A2.1, F13A2.2, F13A2.5, F13A7.11, F13A7.12,
F13A7.7, F13B12.3, F13B12.4, F13B6.2, F13B6.3, F13C5.5, F13D11.4, F13D12.10, F13E9.11, F13E9.13, F13E9.16, F13G3.12, F13G3.7, F13H10.3, F13H8.11, F13H8.6, F14B4.1, F14B6.6, F14B8.4, F14B8.6, F14D2.14, F14D2.7, F14D2.8, F14D7.1, F14D7.14,
F14D7.2, F14D7.6, F14D7.9, F14E5.8, F14F3.5, F14F7.5, F14F7.7, F14F8.14, F14F8.8, F14F9.3, F14H12.6, F14H12.7, F14H3.12, F14H3.14, F14H3.9, F15A4.2, F15A4.5, F15E6.10, F15E6.3, F15E6.6, F15G9.3, F15H10.10, F15H10.12, F15H10.5, F15H10.7,
F15H10.8, F15H10.9, F16A11.1, F16B12.1, F16B4.4, F16B4.7, F16C3.2, F16C3.3, F16F9.1, F16F9.4, F16G10.1, F16G10.14, F16G10.6, F16G10.9, F16H6.4, F17A9.4, F17B5.1, F17B5.10, F17B5.4, F17B5.6, F17B5.8, F17C11.11, F17C11.12, F17C11.13, F17C11.4,
F17C11.6, F17E5.2, F17E9.15, F17E9.3, F17H10.1, F17H10.4, F18A1.1, F18A12.2, F18A12.7, F18C5.10, F18C5.5, F18E2.15, F18E3.12, F18E3.13, F18E9.7, F18G5.5, F18H3.4, F19B10.10, F19B10.11, F19B10.2, F19B10.6, F19B2.6, F19B6.1, F19C6.4, F19C7.3,
F19C7.4, F19C7.5, F19C7.6, F19C7.8, F19G12.10, F19H6.5, F19H6.6, F20A1.4, F20A1.6, F20B6.4, F20C5.7, F20D12.7, F20D6.11, F20D6.12, F20D6.5, F20D6.6, F20D6.8, F20D6.9, F20E11.17, F20G2.1, F20G2.2, F20G2.3, F20G2.5, F20G2.6, F20G4.2,
F20H11.1, F21A3.11, F21A9.2, F21C10.4, F21C10.7, F21D5.3, F21D5.7, F21E9.2, F21F3.2, F21F3.4, F21F3.6, F21F8.5, F21G4.1, F21G4.3, F21H7.12, F21H7.2, F21H7.3, F22B3.10, F22B3.5, F22B5.5, F22B5.6, F22B7.9, F22D6.15, F22E12.1, F22E12.3,
F22E5.1, F22E5.13, F22E5.17, F22E5.8, F22F1.2, F22F1.3, F22F7.2, F22G12.3, F22G12.4, F22G12.8, F22H10.2, F23A7.1, F23A7.4, F23B12.1, F23C8.11, F23D12.10, F23D12.11, F23F1.2, F23F12.13, F23F12.3, F23H11.4, F23H12.3, F25A2.1, F25B3.4, F25B5.3,
F25B5.5, F25B5.6, F25D1.8, F25E5.8, F25H2.12, F25H2.4, F25H5.10, F25H5.7, F26A1.4, F26A1.6, F26A1.8, F26A10.2, F26A3.4, F26B1.1, F26B1.5, F26C11.1, F26C11.4, F26D10.13, F26D11.12, F26D11.2, F26D11.4, F26E4.3, F26F12.3, F26F12.8, F26F2.1,
F26F2.13, F26F2.2, F26F2.3, F26F2.8, F26F2.9, F26F4.5, F26F4.8, F26G1.10, F26G1.2, F26G1.3, F26H11.4, F26H11.8, F27B3.5, F27B3.6, F27C1.11, F27C1.13, F27D4.6, F27D4.7, F27D9.12, F27D9.3, F27D9.4, F27D9.7, F27E5.3, F27E5.5, F27E5.7,
F27E5.8, F27E5.9, F28A10.4, F28A10.5, F28A10.8, F28A10.9, F28B1.5, F28B12.1, F28B3.1, F28B4.1, F28C1.1, F28C1.3, F28C6.10, F28C6.8, F28D9.4, F28F5.4, F28F5.6, F28F8.9, F28G4.2, F28G4.3, F28H1.4, F28H7.2, F28H7.3, F29A7.3, F29A7.4,
F29B9.7, F29D10.1, F30A10.11, F30A10.13, F30A10.15, F30A10.2, F30A10.3, F30F8.10, F31A3.3, F31B9.4, F31C3.6, F31D4.5, F31D4.8, F31D5.2, F31E8.1, F31E8.4, F31E9.3, F31F4.11, F31F7.2, F31F7.3, F32A5.8, F32B4.5, F32B4.8, F32B5.7, F32D1.3,
F32D1.7, F32D8.11, F32D8.12, F32D8.2, F32D8.4, F32D8.8, F32E10.5, F32G8.2, F32H2.8, F32H5.1, F32H5.4, F33D4.4, F33E2.10, F33E2.4, F33E2.5, F33H12.1, F33H12.7, F34D10.9, F34H10.2, F35A5.5, F35A5.8, F35C11.2, F35C11.3, F35C11.4, F35C11.6,
F35C11.7, F35C5.1, F35C5.4, F35C8.9, F35D2.1, F35E12.10, F35E12.9, F35E2.1, F35E2.5, F35E2.8, F35E8.1, F35E8.2, F35E8.6, F35F10.1, F35F10.4, F35F10.6, F35F10.7, F35F11.3, F35G12.12, F35G2.1, F35G2.3, F35H10.10, F35H10.6, F35H12.6, F35H12.7,
F35H8.12, F35H8.4, F36A2.14, F36A2.3, F36A2.7, F36A2.9, F36A4.1, F36D1.12, F36D3.4, F36D3.5, F36D4.1, F36D4.5, F36F12.4, F36F2.1, F36F2.7, F36G3.1, F36H12.10, F36H12.13, F36H12.14, F36H12.16, F36H12.9, F36H2.5, F36H5.12, F36H5.14, F36H5.4,
F36H5.8, F36H9.1, F36H9.4, F37A4.1, F37A4.2, F37A4.5, F37B12.1, F37C12.10, F37C12.14, F37C12.18, F37C4.5, F37C4.6, F37D6.3, F38A1.11, F38A1.6, F38A1.9, F38A5.6, F38A5.8, F38B2.2, F38B6.4, F38B6.6, F38C2.4, F38C2.7, F38E1.10, F38E1.3,
F38E1.6, F38E11.6, F38H4.16, F39B2.3, F39D8.3, F39E9.14, F39E9.6, F39F10.3, F39F10.4, F40A3.2, F40A3.7, F40C5.1, F40C5.2, F40D4.12, F40E3.3, F40E3.5, F40E3.6, F40F4.7, F40G12.10, F40G12.2, F40G12.5, F40G9.15, F40G9.17, F40G9.5, F40G9.8,
F40H6.2, F41B5.1, F41B5.12, F41C3.11, F41C3.2, F41C3.8, F41C6.4, F41C6.7, F41D3.11, F41D3.9, F41D9.2, F41E6.1, F41E6.12, F41E6.5, F41E6.8, F41E7.2, F41E7.9, F41F3.1, F41F3.3, F41F3.8, F41G3.19, F41G3.2, F41G3.21, F41G3.3, F41G3.6,
F41G4.5, F41H10.12, F41H10.5, F42A10.5, F42A10.6, F42A10.7, F42A10.9, F42A6.5, F42A6.6, F42A9.3, F42A9.6, F42A9.7, F42C5.3, F42C5.6, F42D1.4, F42F12.11, F42G10.1, F42G4.6, F42G4.7, F42H10.3, F43C11.11, F43C11.4, F43C11.5, F43C11.7, F43C11.8,
F43C9.1, F43C9.2, F43E12.1, F43E2.6, F43E2.9, F43G6.17, F43G9.21, F43G9.4, F43G9.8, F43H9.3, F43H9.4, F44A2.3, F44A2.7, F44A6.5, F44B9.10, F44B9.9, F44D12.16, F44D12.6, F44E2.3, F44E2.8, F44E5.1, F44E5.4, F44E5.5, F44E7.12, F44E7.3,
F44E7.4, F44E7.5, F44E7.9, F44F1.6, F44F4.3, F44G4.7, F45D11.14, F45D11.15, F45D11.16, F45D11.5, F45D3.1, F45D3.3, F45D3.4, F45E1.4, F45E10.2, F45E12.6, F45F2.10, F45F2.9, F45H10.2, F46A8.5, F46A9.2, F46B3.14, F46B3.15, F46B3.7, F46B6.13

Transcription factor: elt-3 (Transcription factor elt-3)
